Organism: Homo sapiens
Source: Human Phenotype Ontology gene annotations

Genes with this phenotype in their diseases (19):
- ALDH18A1 (aldehyde dehydrogenase 18 family member A1): Autosomal recessive spastic paraplegia type 9B (ORPHA:447760, occasional)
- CTSF (cathepsin F): neuronal ceroid lipofuscinosis 13 (OMIM:615362)
- DCTN1 (dynactin subunit 1): Perry syndrome (OMIM:168605, 3/3)
- DNMT1 (DNA methyltransferase 1): Autosomal dominant cerebellar ataxia-deafness-narcolepsy syndrome (ORPHA:314404, occasional); autosomal dominant cerebellar ataxia, deafness and narcolepsy (OMIM:604121)
- DPM2 (dolichyl-phosphate mannosyltransferase subunit 2, regulatory): congenital muscular dystrophy with intellectual disability and severe epilepsy (OMIM:615042)
- GM2A (ganglioside GM2 activator): GM2 gangliosidosis, AB variant (ORPHA:309246, frequent); Tay-Sachs disease AB variant (OMIM:272750)
- GTPBP2 (GTP binding protein 2): Jaberi-Elahi syndrome (OMIM:617988, 1/1)
- HADHA (hydroxyacyl-CoA dehydrogenase trifunctional multienzyme complex subunit alpha): Mitochondrial trifunctional protein deficiency (ORPHA:746, very rare)
- HADHB (hydroxyacyl-CoA dehydrogenase trifunctional multienzyme complex subunit beta): Mitochondrial trifunctional protein deficiency (ORPHA:746, very rare)
- JPH3 (junctophilin 3): Huntington disease-like 2 (ORPHA:98934, occasional)
- MAPT (microtubule associated protein tau): semantic dementia (OMIM:600274); Pick disease (OMIM:172700)
- NDUFS8 (NADH:ubiquinone oxidoreductase core subunit S8): mitochondrial complex I deficiency, nuclear type 2 (OMIM:618222, 1/1)
- PIEZO2 (piezo type mechanosensitive ion channel component 2): Marden-Walker syndrome (OMIM:248700)
- PSEN1 (presenilin 1): semantic dementia (OMIM:600274); Pick disease (OMIM:172700)
- RAB18 (RAB18, member RAS oncogene family): Warburg micro syndrome 3 (OMIM:614222, 1/12)
- SPG21 (SPG21 abhydrolase domain containing, maspardin): mast syndrome (OMIM:248900, 9/13); Autosomal recessive spastic paraplegia type 21 (ORPHA:101001, frequent)
- ST3GAL3 (ST3 beta-galactoside alpha-2,3-sialyltransferase 3): developmental and epileptic encephalopathy, 15 (OMIM:615006, 1/1)
- TREM2 (triggering receptor expressed on myeloid cells 2): polycystic lipomembranous osteodysplasia with sclerosing leukoencephalopathy 2 (OMIM:618193); polycystic lipomembranous osteodysplasia with sclerosing leukoencephalopathy 1 (OMIM:221770)
- TYROBP (transmembrane immune signaling adaptor TYROBP): polycystic lipomembranous osteodysplasia with sclerosing leukoencephalopathy 1 (OMIM:221770)

Further genes annotated to more specific terms (10):
- NGLY1 (N-glycanase 1)
- AARS1 (alanyl-tRNA synthetase 1)
- TUBB3 (tubulin beta 3 class III)
- GLRB (glycine receptor beta)
- ZIC2 (Zic family zinc finger 2)
- DNAJC6 (DnaJ heat shock protein family (Hsp40) member C6)
- MME (membrane metalloendopeptidase)
- PIGA (phosphatidylinositol glycan anchor biosynthesis class A)
- SLC9A6 (solute carrier family 9 member A6)
- ATP13A2 (ATPase cation transporting 13A2)

Phenotype: Primitive reflex
The primitive reflexes are a group of behavioral motor responses which are found in normal early development, are subsequently inhibited, but may be released from inhibition by cerebral, usually frontal, damage. They are thus part of a broader group of reflexes which reflect release phenomena, such as exaggerated stretch reflexes and extensor plantars. They do however involve more complex motor responses than such simple stretch reflexes, and are often a normal feature in the neonate or infant.
Identifier: HP:0002476
Synonyms: Archaic reflex; Primitive reflexes
Parent terms: is a Abnormal reflex
Child terms with annotated genes: Palmomental reflex (2); Grasp reflex (3); Glabellar reflex (4); Suck reflex (1); Persistent asymmetrical tonic neck reflex (1)
